Organism: Rattus norvegicus
Source: Rat Genome Database Pathway Ontology annotations
Evidence codes: ISO sequence orthology

Genes annotated directly (9):
- Ddb1 (damage-specific DNA binding protein 1): ISO PMID:22824526
- Ercc2 (ERCC excision repair 2, TFIIH core complex helicase subunit): ISO PMID:22824526
- Ercc3 (ERCC excision repair 3, TFIIH core complex helicase subunit): ISO PMID:22824526
- Ercc4 (ERCC excision repair 4, endonuclease catalytic subunit): ISO PMID:22824526; ISO PMID:24004570
- Ercc5 (ERCC excision repair 5, endonuclease): ISO PMID:22824526
- Ercc6 (ERCC excision repair 6, chromatin remodeling factor): ISO PMID:22824526
- Ercc8 (ERCC excision repair 8, CSA ubiquitin ligase complex subunit): ISO PMID:22824526
- Xpa (XPA, DNA damage recognition and repair factor): ISO PMID:22824526
- Xpc (XPC complex subunit, DNA damage recognition and repair factor): ISO PMID:22824526

Pathway: altered nucleotide excision repair pathway
A nucleotide excision repair pathway that deviates from what its normal course should be. Defects in this repair pathway have been associated with cancer and premature aging.
Identifier: PW:0001359
Parent terms: is a nucleotide excision repair pathway; is a altered single-strand DNA repair pathway
